Organism: Homo sapiens
Source: miEAA, NPInter mature

microRNAs (22):
hsa-miR-125a-3p hsa-miR-1267 hsa-miR-16-2-3p hsa-miR-17-3p hsa-miR-195-3p hsa-miR-200b-3p hsa-miR-200c-3p hsa-miR-205-3p hsa-miR-2054 hsa-miR-20b-3p hsa-miR-218-2-3p hsa-miR-3125 hsa-miR-374a-3p hsa-miR-429 hsa-miR-509-3-5p hsa-miR-509-3p hsa-miR-548a-3p hsa-miR-548e-3p hsa-miR-548f-3p hsa-miR-548t-5p hsa-miR-615-3p hsa-miR-93-3p

microRNA set: UBE2G2
